Organism: Homo sapiens
Source: miEAA, miRTarBase mature

microRNAs (20):
hsa-miR-135a-5p hsa-miR-1200 hsa-miR-544b hsa-miR-132-3p hsa-miR-1226-3p hsa-miR-8086 hsa-miR-3915 hsa-miR-671-3p hsa-miR-3151-3p hsa-miR-769-3p hsa-miR-3192-3p hsa-miR-3928-3p hsa-miR-203a-3p hsa-miR-615-3p hsa-miR-4762-3p hsa-miR-135b-5p hsa-miR-744-5p hsa-miR-4324 hsa-miR-4766-5p hsa-miR-222-3p

microRNA set: PIP5K1A
